Immune_Kong10_112genes_ImmPort_CentroblastvsNaive
Homo sapiens, GeneSigDB

ImmPort genelist of B Cell Development: Centroblast vs. Naive 11/29/2010  Clustering: The absolute expression value of significant genes was evenly divided into three sections  then genes in each section were further categorized into up and down regulated clusters. This resulted in total of 6 clusters. Cluster 1 = high expression  up-regulated Cluster 2 = high expression  down-regulated Cluster 3 = medium expression  up-regulated Cluster 4 = medium expression  down-regulated Cluster 5 = low expression  up-regulated Cluster 6 = low expression  down-regulated

Tissue: Immune
Study organism: Human
Platform: N/A
Source paper: PMID 20460173, ImmPortCentroblastvsNaive1

Genes (88):
ABCB1, ABCB4, ACADM, ADA, ADGRE5, ADRB2, ALDH2, APP, ATP5MC3, ATP5MF, ATP5PF, BARD1, BCL7A, BLMH, BUB3, CAPN3, CD200, CD44, CD55, CD59, CD74, CDKN1A, CELF2, CKAP5, CLN3,
CR1, CR2, DCK, DCTD, DHFR, DMD, DNM2, DPYD, DUT, ETFB, EXT1, F13A1, FANCA, FAS, GPX1, GRK6, GSTP1, HNRNPD, HTR3A, ICAM2, IFNAR2, IFNGR1, IL10RB, IL15, IL2RG,
IL4R, IL6, IRAK1, ITGA4, LDLRAD4, LIG1, LTBP1, MAGED1, MAN2B1, MGLL, MME, MSH6, MXI1, NDEL1, PARVB, PCBD1, PECAM1, PEX5, PLEC, PMS2, PPP1CA, PRIM1, PTAFR, PTS, RGS10,
RPLP2, RPS6KA1, RYK, SELL, SMARCB1, SMC4, SOD1, SOX9, TAGLN, TGFBR2, TNRC6B, U2AF1, ZWINT
